Organism: Homo sapiens
Source: Enrichr library Jensen COMPARTMENTS
Set type: proteins located in a subcellular compartment
Resource: http://compartments.jensenlab.org/

Genes (133):
- ADH5 (alcohol dehydrogenase 5 (class III), chi polypeptide)
- AGL (amylo-alpha-1,6-glucosidase and 4-alpha-glucanotransferase)
- ALDH18A1 (aldehyde dehydrogenase 18 family member A1)
- ALPI (alkaline phosphatase, intestinal)
- ALPL (alkaline phosphatase, biomineralization associated)
- ALPP (alkaline phosphatase, placental)
- APEX1 (apurinic/apyrimidinic endodeoxyribonuclease 1)
- APRT (adenine phosphoribosyltransferase)
- ARMC9 (armadillo repeat containing 9)
- ASS1 (argininosuccinate synthase 1)
- ATN1 (atrophin 1)
- BLVRB (biliverdin reductase B)
- BRD1 (bromodomain containing 1)
- C4BPA (complement component 4 binding protein alpha)
- CALM1 (calmodulin 1)
- CALM2 (calmodulin 2)
- CALM3 (calmodulin 3)
- CAPN1 (calpain 1)
- CAT (catalase)
- CCL16 (C-C motif chemokine ligand 16)
- CD1B (CD1b molecule)
- CELF3 (CUGBP Elav-like family member 3)
- CGA (glycoprotein hormones, alpha polypeptide)
- CLYBL (citramalyl-CoA lyase)
- CPOX (coproporphyrinogen oxidase)
- DSE (dermatan sulfate epimerase)
- DUSP11 (dual specificity phosphatase 11)
- EDC4 (enhancer of mRNA decapping 4)
- EDF1 (endothelial differentiation related factor 1)
- ERH (ERH mRNA splicing and mitosis factor)
- ETFA (electron transfer flavoprotein subunit alpha)
- ETV5 (ETS variant transcription factor 5)
- F11R (F11 receptor)
- FAM20C (FAM20C golgi associated secretory pathway kinase)
- GIN1 (gypsy retrotransposon integrase 1)
- GLO1 (glyoxalase I)
- GLRA1 (glycine receptor alpha 1)
- GLUL (glutamate-ammonia ligase)
- GMPS (guanosine monophosphate synthase)
- GNPDA1 (glucosamine-6-phosphate deaminase 1)
- GNPDA2 (glucosamine-6-phosphate deaminase 2)
- GUSB (glucuronidase beta)
- HAGH (hydroxyacylglutathione hydrolase)
- HMGA2 (high mobility group AT-hook 2)
- HOXC6 (homeobox C6)
- IGSF9 (immunoglobulin superfamily member 9)
- INF2 (inverted formin 2)
- KDELR1 (KDEL endoplasmic reticulum protein retention receptor 1)
- KLF6 (KLF transcription factor 6)
- LAMTOR5 (late endosomal/lysosomal adaptor, MAPK and MTOR activator 5)
- LCP1 (lymphocyte cytosolic protein 1)
- LLGL1 (LLGL scribble cell polarity complex component 1)
- LOX (lysyl oxidase)
- MAFF (MAF bZIP transcription factor F)
- MAPK13 (mitogen-activated protein kinase 13)
- MAPK8IP1 (mitogen-activated protein kinase 8 interacting protein 1)
- MAS1L (MAS1 proto-oncogene like, G protein-coupled receptor)
- MEG8 (maternally expressed 8, small nucleolar RNA host gene)
- MGAM (maltase-glucoamylase)
- MLEC (malectin)
- MMD (monocyte to macrophage differentiation associated)
- MMRN1 (multimerin 1)
- MN1 (MN1 proto-oncogene, transcriptional regulator)
- MON1A (MON1 vesicular trafficking associated A)
- MT-ND5 (mitochondrially encoded NADH dehydrogenase 5)
- MT-TI (mitochondrially encoded tRNA isoleucine)
- MTERF1 (mitochondrial transcription termination factor 1)
- MYC (MYC proto-oncogene, bHLH transcription factor)
- NCKAP1 (NCK associated protein 1)
- NDUFA6 (NADH:ubiquinone oxidoreductase subunit A6)
- NIN (ninein)
- NR4A3 (nuclear receptor subfamily 4 group A member 3)
- NRAS (NRAS proto-oncogene, GTPase)
- NUP133 (nucleoporin 133)
- NUP85 (nucleoporin 85)
- OAT (ornithine aminotransferase)
- PERP (p53 apoptosis effector related to PMP22)
- PLEKHB1 (pleckstrin homology domain containing B1)
- PLK2 (polo like kinase 2)
- PLS1 (plastin 1)
- PMM2 (phosphomannomutase 2)
- POLR2A (RNA polymerase II subunit A)
- PPARGC1B (PPARG coactivator 1 beta)
- PPP4C (protein phosphatase 4 catalytic subunit)
- PRAM1 (PML-RARA regulated adaptor molecule 1)
- PRKG1 (protein kinase cGMP-dependent 1)
- PRODH (proline dehydrogenase 1)
- PRSS1 (serine protease 1)
- PRTN3 (proteinase 3)
- QRSL1 (glutaminyl-tRNA amidotransferase subunit QRSL1)
- RIT1 (Ras like without CAAX 1)
- RRBP1 (ribosome binding protein 1)
- RUNX1 (RUNX family transcription factor 1)
- RUNX3 (RUNX family transcription factor 3)
- SAMHD1 (SAM and HD domain containing deoxynucleoside triphosphate triphosphohydrolase 1)
- SCARA3 (scavenger receptor class A member 3)
- SCD (stearoyl-CoA desaturase)
- SCN9A (sodium voltage-gated channel alpha subunit 9)
- SEH1L (SEH1 like nucleoporin)
- SH2D3A (SH2 domain containing 3A)
- SHMT2 (serine hydroxymethyltransferase 2)
- SLC15A3 (solute carrier family 15 member 3)
- SLC15A4 (solute carrier family 15 member 4)
- SLC20A1 (solute carrier family 20 member 1)
- SLC25A18 (solute carrier family 25 member 18)
- SLC26A2 (solute carrier family 26 member 2)
- SLC29A2 (solute carrier family 29 member 2)
- SLC36A2 (solute carrier family 36 member 2)
- SMAD4 (SMAD family member 4)
- SP3 (Sp3 transcription factor)
- SP7 (Sp7 transcription factor)
- SPEN (spen family transcriptional repressor)
- SPX (spexin hormone)
- SRA1 (steroid receptor RNA activator 1)
- SV2C (synaptic vesicle glycoprotein 2C)
- SYMPK (symplekin scaffold protein)
- TAC1 (tachykinin precursor 1)
- TALDO1 (transaldolase 1)
- TCF20 (transcription factor 20)
- TCOF1 (treacle ribosome biogenesis factor 1)
- TECR (trans-2,3-enoyl-CoA reductase)
- TPD52L1 (TPD52 like 1)
- TRIM33 (tripartite motif containing 33)
- TRV-CAC1
- TWIST2 (twist family bHLH transcription factor 2)
- VCX (variable charge X-linked)
- VPS4B (vacuolar protein sorting 4 homolog B)
- WNT10A (Wnt family member 10A)
- XK (X-linked Kx blood group antigen, Kell and VPS13A binding protein)
- XPOT (exportin for tRNA)
- XPR1 (xenotropic and polytropic retrovirus receptor 1)
- ZNF135 (zinc finger protein 135)
- ZNF346 (zinc finger protein 346)

Gene set: Arbuscule
